Organism: Homo sapiens
Source: Enrichr library Orphanet Augmented 2021
Set type: genes associated with a disease
Resource: http://www.orphadata.org/

Genes (101):
ABCA7, AC012314, AC093162, ACAP1, ADAM8, AGER, AKNA, ANTXRLP1, ARHGAP4, ARHGAP45, ARHGAP9, ARHGEF1, ARMH2, ARRDC5, ATG16L2, ATP5MC2P3, AVPR2, C11orf21, C5orf58, CA15P1, CARMIL2, CCDC88B, CCR12P, CD247, CD37,
CD40LG, CD5, CD6, CD7, CEACAM21, CIMAP1A, CTC1, CXCR3, CXorf65, CYP2D8P, DOC2GP, E2F3P1, EFCAB8, FAM209A, FGD3, FMNL1, GHRL, GMIP, GPR152, GPR174, GZMM, HCG4P11, HSPE1P18, ICAM3, ICOS,
IFITM5, ITK, JAK3, LIMD2, LINGO3, LRCH4, LTB, MAP4K1, MMP25, MYO1G, NBEAL2, NFKBID, NLRP6, NRADDP, OSM, P2RY10, P2RY8, PABPN1L, PATL2, PDCD1, PEAK3, PEBP1P3, PGGHG, PIK3CD, PNKP,
PSTPIP1, PTPRCAP, RASAL3, RASGRP2, RGL4, RNF166, RXFP4, S1PR4, SAP25, SEPTIN1, SHISAL2A, SIPA1, TBC1D10C, TBX21, TCF7, TEPSIN, TLR9, TMC8, TRAJ1, TSPAN32, TTC24, TYK2, UBASH3A, WAS, ZAP70,
ZNF276

Gene set: Osteogenesis imperfecta type 5 ORPHA:216828
